Organism: Homo sapiens
Source: miEAA, NPInter mature

microRNAs (37):
- hsa-miR-106a-3p
- hsa-miR-106b-3p
- hsa-miR-132-3p
- hsa-miR-144-3p
- hsa-miR-152-3p
- hsa-miR-18a-3p
- hsa-miR-18b-5p
- hsa-miR-200a-3p
- hsa-miR-200b-3p
- hsa-miR-20b-3p
- hsa-miR-212-5p
- hsa-miR-299-3p
- hsa-miR-29b-1-5p
- hsa-miR-302a-3p
- hsa-miR-3182
- hsa-miR-362-3p
- hsa-miR-4312
- hsa-miR-489-3p
- hsa-miR-494-3p
- hsa-miR-518c-3p
- hsa-miR-519d-3p
- hsa-miR-526b-3p
- hsa-miR-532-3p
- hsa-miR-548a-5p
- hsa-miR-548b-3p
- hsa-miR-548c-3p
- hsa-miR-548d-3p
- hsa-miR-548f-3p
- hsa-miR-548h-5p
- hsa-miR-548i
- hsa-miR-548j-5p
- hsa-miR-548w
- hsa-miR-559
- hsa-miR-570-3p
- hsa-miR-7153-5p
- hsa-miR-93-3p
- hsa-miR-944

microRNA set: CRIPT
